Organism: Rattus norvegicus
Source: Gene Ontology annotations
Aspect: molecular function
Evidence codes: IDA direct assay; IEA electronic annotation; ISO sequence orthology; ISS sequence or structural similarity

Genes annotated directly (3):
- Me2: enables, IEA; ISO
- Me1: enables, IDA PMID:11735100; IDA PMID:17447164; IDA PMID:18062843; IEA; 3 more
- Me3: enables, IEA; ISO

GO term: malic enzyme activity
Catalysis of the oxidative decarboxylation of malate with the concomitant production of pyruvate.
Identifier: GO:0004470
Parent terms: is a malate dehydrogenase activity
Child terms with annotated genes: malate dehydrogenase (decarboxylating) (NAD+) activity (1); malate dehydrogenase (decarboxylating) (NADP+) activity (2)
